phosphorylase kinase complex
Xenopus tropicalis, Gene Ontology annotations

An enzyme complex that catalyzes the phosphorylation of phosphorylase b to form phosphorylase a.

Identifier: GO:0005964
Parent terms: is a serine/threonine protein kinase complex; part of cytoplasm
Aspect: cellular component
Evidence codes: IBA biological aspect of ancestor; IEA electronic annotation

Genes annotated directly (2):
- phkg2 (phosphorylase kinase, gamma 2 (testis)): part of, IEA; IBA
- phkg1 (phosphorylase kinase, gamma 1 (muscle)): part of, IEA; IBA

Genes annotated directly: part of, IBA (4):
phka1, phka1p1, phka2, phkb
